GO term: unconventional myosin complex
Species: Rattus norvegicus
Database: Gene Ontology annotations
Description: A portmanteau term for myosins other than myosin II.
Identifier: GO:0016461
Parent terms: is a myosin complex
Child terms with annotated genes: myosin V complex (1); myosin VII complex (1)
Aspect: cellular component
Evidence codes: IBA biological aspect of ancestor; IEA electronic annotation; ISO sequence orthology; TAS traceable author statement

Genes annotated directly (6):
- Myo5a (myosin VA): part of, ISO
- Myl6l2 (myosin light chain 6 like 2): part of, TAS PMID:2304459; ISO
- LOC102551071 (myosin light polypeptide 6-like): part of, TAS PMID:2304459; ISO
- Myo18b (myosin XVIIIb): part of, IBA; IEA; ISO
- Myl6 (myosin light chain 6): part of, TAS PMID:2304459; ISO
- Mlph (melanophilin): part of, ISO

Further genes annotated to more specific terms (2):
- Dynll2 (dynein light chain LC8-type 2)
- Myo7a (myosin VIIA)
